GO term: early endosome membrane
Species: Schizosaccharomyces pombe
Database: Gene Ontology annotations
Description: The lipid bilayer surrounding an early endosome.
Identifier: GO:0031901
Parent terms: is a endosome membrane; part of early endosome
Aspect: cellular component
Evidence codes: IBA biological aspect of ancestor; IDA direct assay; IEA electronic annotation

Genes annotated directly (5):
- akr1 (palmitoyltransferase Akr1): located in, IEA
- sec74 (guanyl-nucleotide exchange factor Sec74): is active in, IBA
- snx3 (sorting nexin Snx3): is active in, IBA
- SPOM_SPAC23D3.13C (guanyl-nucleotide exchange factor): is active in, IBA
- ypt5 (GTPase Ypt5): part of, IDA PMID:8374169
